IDNK
Homo sapiens, miEAA, miRTarBase mature

microRNAs (3):
- hsa-miR-19b-3p
- hsa-miR-19a-3p
- hsa-miR-375-3p
